normal cAMP level during nitrogen starvation
Schizosaccharomyces pombe, PomBase single-locus phenotype annotations

A cell phenotype in which the amount of cyclic AMP measured in a cell during nitrogen starvation is normal (i.e. indistinguishable from wild type).

Identifier: FYPO:0001959
Synonyms: normal cAMP level during nitrogen depletion; normal cAMP level during nitrogen deprivation; normal cellular cAMP level during nitrogen starvation; normal cyclic AMP level during nitrogen starvation
Parent terms: is a normal cAMP level

Genes whose perturbation gives this phenotype (1):
- ras1 (GTPase Ras1): ras1-val17 (amino_acid_mutation, Not assayed or wild type, Substance quantification) PMID:3002633; ras1delta (deletion, Substance quantification) PMID:3002633
